Organism: Homo sapiens
Source: Harmonizome dataset DisGeNET Gene-Disease Associations
Set type: disease
Association: gene-disease associations curated from genetic association studies
Measurement: genetic association by data aggregation from genome-wide association and other genetic association studies

Genes (26):
ITGAM, KCNQ2, EPO, VEGFA, IL1RN, LIAS, CLPB, ATF2, GFAP, NOS1, GLUL, S100B, CUL4B, LIPT2, CSF2, SCN2A, GLS, PROC, CDKL5, LAMC2, MECP2, F5, UCHL1, TLR4, GNAO1,
APC

Gene list: Neonatal Encephalopathy
Link: https://www.disgenet.org/browser/0/1/0/C0235820
